GO term: response to tacrolimus
Species: Homo sapiens
Database: Gene Ontology annotations
Description: Any process that results in a change in state or activity of a cell or an organism (in terms of movement, secretion, enzyme production, gene expression, etc.) as a result of a tacrolimus stimulus.
Identifier: GO:1901327
Synonyms: response to FK506; response to tacrolimus hydrate
Parent terms: is a response to nitrogen compound; is a response to oxygen-containing compound
Aspect: biological process
Evidence codes: IEA electronic annotation

Genes annotated directly (1):
- IL2 (interleukin 2): involved in, IEA
